GO term: protein-succinyllysine desuccinylase activity
Species: Xenopus laevis
Database: Gene Ontology annotations
Description: Catalysis of the reaction: N(6)-succinyl-L-lysyl-[protein] + NAD+ + H2O = 2''-O-succinyl-ADP-D-ribose + nicotinamide + L-lysyl-[protein].
Identifier: GO:0036055
Synonyms: peptidyl-succinyllysine desuccinylase activity
Parent terms: is a NAD-dependent protein lysine deacylase activity
Aspect: molecular function
Evidence codes: IEA electronic annotation; ISS sequence or structural similarity

Genes annotated directly (2):
- sirt5.S (sirtuin 5 S homeolog): enables, IEA; ISS
- sirt5.L (sirtuin 5 L homeolog): enables, IEA; ISS
